Gene set: EHD4
Species: Homo sapiens
Database: Enrichr library BioPlex 2017
Set type: proteins that physically interact with the named protein or belong to its complex
Resource: http://bioplex.hms.harvard.edu/

Genes (12):
- ACTMAP (actin maturation protease)
- EXOC8 (exocyst complex component 8)
- IQCF1 (IQ motif containing F1)
- NTRK3 (neurotrophic receptor tyrosine kinase 3)
- OLFM3 (olfactomedin 3)
- PCDHB16 (protocadherin beta 16)
- RBSN (rabenosyn, RAB effector)
- TMEM52B (transmembrane protein 52B)
- TNFRSF13B (TNF receptor superfamily member 13B)
- TPCN2 (two pore segment channel 2)
- TRIM11 (tripartite motif containing 11)
- VWA5A (von Willebrand factor A domain containing 5A)
